Human genital-associated circular DNA virus-1 RepA
Homo sapiens, Enrichr library Virus-Host PPI P-HIPSTer 2020

Set type: human proteins that interact, or are predicted to interact, with a virus or viral protein
Resource: http://phipster.org/

Genes (22):
- SRC (SRC proto-oncogene, non-receptor tyrosine kinase)
- AP2A1 (adaptor related protein complex 2 subunit alpha 1)
- EZR (ezrin)
- CSNK2A1 (casein kinase 2 alpha 1)
- STAT3 (signal transducer and activator of transcription 3)
- EGFR (epidermal growth factor receptor)
- ELAVL1 (ELAV like RNA binding protein 1)
- UBD (ubiquitin like modifier D)
- CDK2 (cyclin dependent kinase 2)
- MSN (moesin)
- STAT1 (signal transducer and activator of transcription 1)
- FN1 (fibronectin 1)
- RAD23B (RAD23 nucleotide excision repair protein B)
- SUMO1 (small ubiquitin like modifier 1)
- TARS1 (threonyl-tRNA synthetase 1)
- UBC (ubiquitin C)
- APP (amyloid beta precursor protein)
- SUMO2 (small ubiquitin like modifier 2)
- SQSTM1 (sequestosome 1)
- VCAM1 (vascular cell adhesion molecule 1)
- PFAS (phosphoribosylformylglycinamidine synthase)
- GRB2 (growth factor receptor bound protein 2)
